microRNA set: GO0019773 proteasome core complex alpha subunit complex
Species: Homo sapiens
Database: miEAA, miRWalk GO mature

microRNAs (17):
- hsa-let-7a-5p
- hsa-let-7e-5p
- hsa-miR-100-5p
- hsa-miR-106b-5p
- hsa-miR-132-3p
- hsa-miR-186-5p
- hsa-miR-191-5p
- hsa-miR-193b-3p
- hsa-miR-26a-5p
- hsa-miR-29c-3p
- hsa-miR-30e-5p
- hsa-miR-324-5p
- hsa-miR-346
- hsa-miR-378a-3p
- hsa-miR-92a-3p
- hsa-miR-92b-3p
- hsa-miR-99a-5p
